Organism: Mus musculus
Source: Alliance of Genome Resources disease annotations
Evidence codes: IEA electronic annotation; TAS traceable author statement

Associated genes (1):
- Cenpf (centromere protein F): implicated via orthology, IEA based on CENPF (Hsa)

Shown not to apply (1):
- Cenpf : not implicated, TAS (Cenpf<em3Bko>) PMID:30856164

Disease: Stromme syndrome
A primary ciliary dyskinesia that is characterized by autosomal recessive inheritance and ciliopathy with some type of intestinal atresia, variable ocular abnormalities, microcephaly, and has material basis in compound heterozygous mutation in the CENPF gene on chromosome 1q41.
Identifier: DOID:0110595
Synonyms: apple peel syndrome with microcephaly and ocular anomalies; CENPF-RELATED CONDITION; CENPF-RELATED DISORDERS; CILD31; jejunal atresia with microcephaly and ocular anomalies; lethal fetal brain malformation-duodenal atresia-bilateral renal hypoplasia syndrome
Parent terms: is a intestinal atresia; is a microcephaly; is a syndrome; is a Eye Abnormalities; is a primary ciliary dyskinesia
